Organism: Homo sapiens
Source: Harmonizome dataset TISSUES Text-mining Tissue Protein Expression Evidence Scores
Set type: tissue
Association: protein-tissue associations from automated text-mining of biomedical literature
Measurement: association by text-mining

Genes (308):
FGF3, FOXI1, HMX3, EYA1, DAW1, PAX2, OTOL1, FGF8, PAX8, TBX1, GBX2, CYP26C1, LINGO3, SOX10, OTX1, FGF10, HOXB1, RFX7, DTX4, PRELID2, DLX3, PCDH18, LRIG3, CIBAR1, LRRTM1,
SIX1, RFX2, ODAD4, DONSON, SALL3, DNAAF1, GSC, EYA4, BMP4, LRRTM4, DLX5, MNX1, PTP4A2, LGR6, TBX2, ATOH1, COL11A1, COL2A1, CYP26A1, LINGO2, NOG, PCSK5, OTX2, VGLL1, CNMD,
SOX9, PCDH1, POU3F4, CELF3, VGLL4, LRRTM3, DBX2, SHH, SNIP1, COL5A3, PCDH8, CYP26B1, BMPER, RHOA, DLX4, FREM3, FOXI2, OTOG, HOXD4, MSX1, FOXG1, PCDH11Y, PCDH11X, CHRD, PCGF1,
NGF, WNT1, GABRB1, WNT3A, PRELID1, ARHGEF11, PCDH19, SCUBE3, LRRTM2, DACH1, SLC2A4RG, SLC2A10, SMC4, DZIP1, FRMD7, OTOP1, MYO7A, POU3F2, HMX2, TSPAN3, HOXB3, GINS4, LZTS2, SYNJ2BP, FOXK2,
AGR3, DACH2, OTOR, LFNG, NEUROD1, DDX39A, MAB21L1, ZNF395, HOXB5, JAG1, POU4F3, RFX4, LRRN1, PTCH1, FGF1, MAB21L2, ARID5B, ISM1, RGS18, MKX, SMC2, AGR2, SIX4, FOXK1, HMX1,
SEMA3D, FREM2, SALL1, WNT3, COBL, SMC1A, NFE2L3, PAX3, OPTC, COL4A6, SEMA4C, PCDH17, LMO3, PCDH7, PCDH9, MAFB, FOXJ1, FOXJ2, CRIM1, HNF1B, NEUROG1, DBX1, NTN1, FRAS1, FGFR2,
HOXA1, CELF4, FGFR1, KIDINS220, MMP8, IGF1, HNF4A, RLN1, WNT8A, SIX2, GPC4, LRCH4, SIX3, SLC12A2, RAB40AL, HOXB4, MARK3, RTN1, FOXRED1, FOXL1, PTH2R, WNT9A, FOXQ1, SHANK1, CDH11,
TLE4, ADAM23, ATP1A2, HOXB6, EYA2, SHANK2, TLE5, LMO2, EIF6, PLXNA4, HOXB9, MEIS2, NTN4, PCDH10, PAX5, MYH9, SULF2, IRX1, CERK, DTX1, SCIN, GRP, NTF4, WNT8B, MECOM,
PCGF2, MMP15, SMC3, KLF10, LGR4, ZFHX3, DLX6, TBX4, JAG2, ADH7, TSPAN7, LMO1, ELSPBP1, RBP1, LRIG1, TLX1, KRTAP1-3, PDGFRA, HEBP1, ETV4, FGFR4, SHANK3, ALDH1A3, KRTAP1-1, HAPLN1,
IRX3, SOX8, COL5A1, HOXB2, ADAM28, NOTCH1, CELF1, ADAM22, CBLN1, COCH, NOTCH2NLA, MSX2, NOTCH2, TLX3, LHX1, SEMA7A, CTBP2, SMO, ARHGAP18, RAD21, SOX2, RAB11A, FZD7, LEF1, PLXNB1,
APAF1, EVL, SDC3, STARD13, GATA2, NTF3, LMX1A, SIX5, COL4A5, SP8, TGFBR1, CRABP1, WNT6, CD3E, HOXA2, DLX1, ADAM9, SERPINH1, ACVR1, ADH4, PDS5B, HSPB8, SIL1, WNT2B, CDH4,
SOX6, NGFR, BDNF, PRKG1, PRDM1, ISL1, SLC15A1, IGF1R, HOXB7, POU4F2, CLIP1, FGFR3, VCAN, SLC30A1, SEM1, ADAM12, MEIS1, ARHGAP1, PAX9, SEMA4D, RFX1, NRF1, FGF5, DIO3, SPRY3,
NAA50, DUSP6, DKK3, BMP3, PCSK7, FOS, SPARC, WNT7A

Gene set: auditory vesicle
The saccular invagination of ectoderm from which the vertebrate inner ear develops. (BRENDA Tissue and Enzyme Source Ontology, BTO_0002661)
